Phenotype: Hypersarcosinuria
Species: Homo sapiens
Database: Human Phenotype Ontology gene annotations
Description: An elevated urinary concentration of sarcosine.
Identifier: HP:0010897
Synonyms: High urine sarcosine levels
Parent terms: is a Increased proteinogenic amino acid level in urine

Genes with this phenotype in their diseases (1):
- SARDH (sarcosine dehydrogenase): Sarcosinemia (ORPHA:3129, very frequent)
